Organism: Homo sapiens
Source: Enrichr library Enrichr Users Contributed Lists 2020
Set type: gene lists contributed by users
Resource: https://maayanlab.cloud/Enrichr

Genes (265):
OR5D18, CTBP2, KIF13B, MKX, VRK2, KRT15, HRNR, BOK, EXOSC2, LRIT3, NFRKB, SLITRK1, SLC4A2, FOSL2, CDHR2, ZBTB39, CACNG5, MIS18BP1, NFKB1, LMO7, KRTAP10-2, CD163, USP48, SLC38A6, COL4A4,
CD19, KIAA1671, GRID2IP, AIFM3, FSIP2, SLFN13, TTC7A, C6, HSP90B1, IRF9, AKAP12, ZNF646, MKI67, DNAH6, FLT4, AMD1, KRT26, AKAP9, ZNF48, BBS10, MYH2, KRTAP10-5, SLC34A1, KIAA1217, JAG1,
LRRC18, MAK, TNNI3, NAALADL2, IFNB1, CNTLN, ST6GALNAC4, DAPK2, OR13C9, ERP27, LLGL2, ZIK1, OR5K3, LHFPL1, ESX1, SLX4, SECISBP2L, MAP3K1, ITGB2, ANK3, FRYL, KRTAP10-8, CGREF1, KALRN, POF1B,
FAT4, NCOA1, EVI5, NOTCH3, AAK1, PTPRC, CNTN3, ING1, TLN2, VANGL2, CREB3L3, CD93, NUP188, PLEKHN1, TOP3B, TRIM58, DSG2, PEX13, FLNB, ALDOB, MYO18B, CTNNB1, CD2, SHPRH, LEFTY1,
DYSF, TSHZ3, UTP6, NUP43, ANKRD11, SDK1, SIX1, PLD5, CCNA2, ELL, AP4B1, DNA2, LCN9, UNC5CL, DEFA5, POFUT3, MYCBP2, DSEL, HES1, RANGAP1, PCDHA10, SLC22A7, B4GALT7, C1QTNF9B, ABCG1,
ANGPTL2, FBXO11, BLM, KRTAP10-9, APC, NR1H2, PLCD3, PRPH2, MAGI2, SS18, PPT1, TEAD1, SLC8A1, ZNF250, PCDH11Y, IL36B, PLBD1, C1QTNF9, PRKG2, SOCS5, PRKCI, KDM5A, FCRL6, NPHP4, TP53,
PIGC, VEZF1, RP1, CST11, ZNF213, MAML2, RCBTB2, KRTAP10-10, TTLL4, PCDHGB4, BRCA2, HTT, LAMA3, XIRP1, KRTAP10-12, ITGB3, OSMR, USP43, SLFN11, CHL1, FNDC3B, MAPRE3, KRTAP10-1, SLC35F4, CLCN2,
PTGIS, SEMA3F, AGXT2, DPEP1, OGFOD1, ACTBL2, MGA, TNFSF13, ATP1A4, DNM3, PIK3C2G, ALS2, LAMB2, PLCB3, CNTNAP2, HLA-DQB1, TSPEAR, DCHS1, KRTAP10-4, CAPN7, ELFN1, CYP2B6, LRP1B, EFHB, HEPH,
TMPRSS15, STAC, KRTAP10-11, TAC1, TCF12, NEK11, F13A1, BDP1, HYDIN, SPTA1, SPRED2, SRCAP, THEMIS, HLA-DOA, UNC79, BARD1, MPP7, PLPPR2, CLSTN1, RIF1, BBS12, TBC1D9B, RECQL4, FMN2, HSP90B2P,
STRBP, KRTAP10-3, PCDH11X, RASEF, DLL1, GPR179, CNTN1, HECTD2, TRIM13, EML2, BCAN, GPR149, DMD, CNBD1, BCAS3, DES, MSH3, COPB1, DNAH9, TP73, HLA-DQB2, SALL1, PCM1, EFEMP1, TRAPPC9,
RUNDC1, PKHD1, IL7R, UBA3, KRTAP10-6, FAM13B, H6PD, WDPCP, PTEN, ARHGEF12, CRTC2, PRKDC, P2RY2, KEL, TLR3

Gene set: Mutated genes in GBM cell line T98G
